Gene list: Heterotaxy with polysplenia or asplenia
Species: Homo sapiens
Database: Enrichr library Rare Diseases GeneRIF Gene Lists
Set type: genes associated with a disease
Resource: https://www.ncbi.nlm.nih.gov/gene/about-generif

Genes (17):
- ACE (angiotensin I converting enzyme)
- BCOR (BCL6 corepressor)
- DNAH5 (dynein axonemal heavy chain 5)
- FOXA2 (forkhead box A2)
- GATA1 (GATA binding protein 1)
- GBA1 (glucosylceramidase beta 1)
- HLX (H2.0 like homeobox)
- HP (haptoglobin)
- KCNE1 (potassium voltage-gated channel subfamily E regulatory subunit 1)
- MPO (myeloperoxidase)
- NKX2-5 (NK2 homeobox 5)
- NKX3-2 (NK3 homeobox 2)
- NR5A1 (nuclear receptor subfamily 5 group A member 1)
- RPSA (ribosomal protein SA)
- STIM1 (stromal interaction molecule 1)
- ZEB2 (zinc finger E-box binding homeobox 2)
- ZIC3 (Zic family zinc finger 3)
